# Aplasia of the bladder

Organism: Homo sapiens
Source: Human Phenotype Ontology gene annotations

Aplasia (absence) of the urinary bladder.

Genes with this phenotype in their diseases (5):
- ITGB4 (integrin subunit beta 4): Junctional epidermolysis bullosa with pyloric atresia (ORPHA:79403, frequent); Epidermolysis bullosa simplex with pyloric atresia (ORPHA:158684, occasional)
- ITGA6 (integrin subunit alpha 6): Junctional epidermolysis bullosa with pyloric atresia (ORPHA:79403, frequent)
- CC2D2A (coiled-coil and C2 domain containing 2A): Meckel syndrome 6 (OMIM:612284, 1/11)
- PLEC (plectin): Epidermolysis bullosa simplex with pyloric atresia (ORPHA:158684, occasional)
- FREM2 (FRAS1 related extracellular matrix 2): Fraser syndrome 2 (OMIM:617666, 3/4)

Genes in whose patients this phenotype was looked for and not seen (1):
- PPFIA3 (PPFI scaffold protein A3): PPFIA3-related neurodevelopmental disorder (OMIM:621122, 0/2)

Identifier: HP:0010477
Synonyms: Absent bladder
Parent terms: is a Aplasia/Hypoplasia of the bladder
